# foramen ovale closure

Organism: Macaca mulatta
Source: Gene Ontology annotations
Aspect: biological process
Evidence codes: IEA electronic annotation

The morphogenetic process in which the foramen ovale closes after birth, to prevent blood flow between the right and left atria. In the fetal heart, the foramen ovale allows blood to enter the left atrium from the right atrium. Closure of the foramen ovale after birth stops this blood flow.

Genes annotated directly (1):
- TBX20 (T-box transcription factor 20): involved in, IEA

Identifier: GO:0035922
Synonyms: foramen ovale of heart closure
Parent terms: is a anatomical structure morphogenesis; part of cardiac septum morphogenesis
